Organism: Schizosaccharomyces pombe
Source: Gene Ontology annotations
Aspect: cellular component
Evidence codes: IEA electronic annotation

Genes annotated directly (1):
- alp13: part of, IEA

Further genes annotated to more specific terms (14):
- act1 (actin)
- alp5 (chromatin-remodeling complex subunit Arp4)
- bdc1 (bromodomain-containing protein 1)
- eaf6
- eaf7
- epl1
- mst1
- png1 (chromatin modification-related protein)
- png2 (chromatin modification family protein Png2)
- swc4
- swd3 (Set1C complex WD repeat protein Swd3)
- tra2 (phosphatidylinositol kinase-like protein Tra2)
- vid21
- yaf9 (NuA4 and Swr1 complex YEATS family subunit Yaf9)

GO term: H4 histone acetyltransferase complex
A protein complex which is capable of H4 histone acetyltransferase activity.
Identifier: GO:1902562
Parent terms: is a histone acetyltransferase complex
Child terms with annotated genes: H4/H2A histone acetyltransferase complex (14); NSL complex (1)
